Relations of Homo sapiens CDKL1 in MSigDB transcription factor motif sets, through Pathway Commons

CDKL1 has its expression controlled by NFIL3.